IL7R (Homo sapiens): relations recorded in MSigDB transcription factor motif sets

IL7R has its expression controlled by CBFA2T2; CBFA2T3; ELF1; ELK1; ETS1; ETS2; FOXO4; JUN; RUNX1; RUNX2; STAT6; TP53; ZEB1.